Gene list: leiomyomata
Species: Homo sapiens
Database: Harmonizome dataset GeneRIF Biological Term Annotations
Set type: biological term
Association: gene-biological term associations from literature-supported statements describing functions of genes
Measurement: association by literature curation

Genes (8):
AHR, AQP1, AQP5, CYP19A1, FH, GRIA2, HMGA2, PDGFC
